microRNA set: Adenocarcinoma, Lung
Species: Homo sapiens
Database: miEAA, HMDD precursor

microRNAs (105):
hsa-mir-206, hsa-mir-326, hsa-mir-17, hsa-mir-187, hsa-mir-150, hsa-mir-655, hsa-mir-485, hsa-mir-193a, hsa-mir-372, hsa-let-7c, hsa-mir-423, hsa-mir-409, hsa-mir-134, hsa-mir-25, hsa-mir-151a, hsa-mir-328, hsa-mir-497, hsa-mir-650, hsa-mir-378a, hsa-mir-552, hsa-mir-127, hsa-mir-590, hsa-let-7b, hsa-mir-96, hsa-mir-106b,
hsa-mir-200c, hsa-mir-203a, hsa-mir-95, hsa-mir-183, hsa-mir-30c-2, hsa-mir-519a-1, hsa-mir-339, hsa-mir-202, hsa-mir-23a, hsa-mir-140, hsa-mir-34a, hsa-mir-210, hsa-mir-33b, hsa-mir-592, hsa-mir-205, hsa-mir-196b, hsa-mir-449a, hsa-mir-155, hsa-mir-149, hsa-mir-487b, hsa-mir-99a, hsa-mir-454, hsa-let-7g, hsa-mir-136, hsa-mir-126,
hsa-mir-101-1, hsa-mir-93, hsa-mir-145, hsa-mir-30d, hsa-mir-27a, hsa-mir-766, hsa-mir-483, hsa-mir-204, hsa-mir-1827, hsa-mir-30b, hsa-mir-15b, hsa-mir-144, hsa-mir-200a, hsa-mir-214, hsa-mir-29c, hsa-mir-519d, hsa-mir-411, hsa-mir-215, hsa-mir-195, hsa-mir-331, hsa-mir-30a, hsa-mir-375, hsa-mir-376a-1, hsa-mir-342, hsa-let-7a-5p,
hsa-mir-361, hsa-mir-224, hsa-mir-223, hsa-mir-370, hsa-mir-21, hsa-mir-18a, hsa-mir-451a, hsa-mir-192, hsa-mir-29a, hsa-mir-222, hsa-mir-551b, hsa-mir-106a, hsa-mir-33a, hsa-mir-31, hsa-mir-608, hsa-mir-200b, hsa-mir-520b, hsa-mir-449b, hsa-mir-182, hsa-mir-511, hsa-mir-26b, hsa-mir-452, hsa-mir-3941, hsa-mir-620, hsa-mir-146a,
hsa-mir-132, hsa-mir-297, hsa-mir-373, hsa-mir-494, hsa-mir-34c
